# H3K36me3 Pancreatic Islets

Organism: Homo sapiens
Source: Enrichr library Epigenomics Roadmap HM ChIP-seq
Set type: genes marked by a histone modification in a cell type, from ChIP-seq
Resource: http://www.roadmapepigenomics.org/

Genes (78):
ACTL7A, ANGPTL7, AOC2, BNIPL, CHMP1B, CLDN15, DMRT2, DND1, DQX1, EVX2, FBXL14, GLIS2, GNB3, HOXA11, HOXA5, HOXA9, HOXB6, HOXB8, HOXC11, IQCK, KCNK16, KLF14, KRT72, LAT, LBX2,
LRFN1, LRP2BP, MIR124-2, MIR127, MIR129-1, MIR1291, MIR186, MIR23B, MIR26A2, MIR27B, MIR30E, MIR379, MIR411, MIR487B, MIR496, MIR539, MIR543, MIR7-3, MIRLET7A1, MIRLET7F1, MPHOSPH9, MPZL2, NEAT1, NEUROG3, NKX2-3,
OR10AD1, PABPC1, PABPC3, PAPOLB, PARVB, PCDHB2, PCDHGA10, PCDHGA7, PCDHGB1, PHC2, PTPRA, QRFP, SIPA1L2, SLC13A3, SLC25A2, SNORA62, SNORA64, SNORD32A, SNORD33, SNORD34, SP8, SPATA25, TAS2R3, YY2, ZBED6,
ZIC4, ZMAT2, ZPBP2
